GO term: ketone body catabolic process
Species: Gallus gallus
Database: Gene Ontology annotations
Description: The chemical reactions and pathways resulting in the breakdown of ketone bodies, any one of the three substances: acetoacetate, D-3-hydroxybutyrate (beta-hydroxybutyrate) or acetone. Ketone bodies can be used as an energy source as an alternative to glucose. Utilization of ketone bodies in peripheral tissues involves conversion of acetoacetate to acetoacetyl-CoA, which is then converted to two molecules of acetyl-CoA.
Identifier: GO:0046952
Synonyms: ketolysis; ketone body breakdown; ketone body catabolism; ketone body degradation; utilization of ketone bodies
Parent terms: is a small molecule catabolic process; is a fatty acid derivative catabolic process
Aspect: biological process
Evidence codes: IEA electronic annotation

Genes annotated directly (3):
- ADHFE1 (alcohol dehydrogenase, iron containing 1): involved in, IEA
- OXCT1 (3-oxoacid CoA-transferase 1): involved in, IEA
- ACAT1 (acetyl-CoA acetyltransferase 1): involved in, IEA
